Organism: Mus musculus
Source: miEAA, miRBase Seed family mature

microRNAs (1):
mmu-miR-3095-3p

microRNA set: GGACACU
